Transcription factor: ZNF816 (zinc finger protein 816)
Species: Homo sapiens
Database: TFLink, small- and large-scale evidence

Targets (462):
AARS2, ACYP2, ADAP2, ADPRS, ADRA1A, ADRM1, AHNAK, ALDOA, ALG10B, ALG5, ALKBH3, ALKBH6, ALOX12B, ALPK2, ANKRD13A, ANKRD40, ANO8, ANXA2R, APAF1, APC, AQP4, ARHGAP40, ASXL1, ATP13A4, AURKAIP1,
B4GALT5, B4GAT1, BANF1, BAZ1B, BDKRB2, BET1L, BMP7, BMS1, BPNT1, BRCA1, BRF2, BRINP2, BTG1, C12orf76, C17orf75, C1orf159, C1orf210, C8orf48, CABP5, CACNA1I, CALM1, CALM2, CALM3, CAMK2N1, CARS1,
CBX4, CBX7, CCBE1, CCDC159, CCDC77, CCDC78, CCNC, CCNI, CCSER2, CD320, CD81, CDK5RAP1, CEP250, CEP89, CFAP298, CFAP298-TCP10L, CFAP45, CFAP69, CFAP74, CFAP96, CHCHD5, CHEK2, CILK1, CLASP1, COMMD4,
COP1, COPS2, COPS7B, COX16, COX6A1, CPSF4, CRAMP1, CREM, CSTPP1, CTSH, CUEDC2, CYP39A1, DAD1, DAPK2, DEDD2, DERL2, DET1, DGAT1, DHDDS, DHRS12, DHX8, DMAP1, DNAAF1, DNM2, DPF1,
DPP9, DRG2, DSTYK, DUSP14, DYNC2I2, DZANK1, ECI1, EFCAB5, EFCAB7, EGLN2, EHMT1, EIF1AD, EIF4E, EMG1, ENPP3, EVI5L, EXOSC8, FAAP24, FAM53C, FAN1, FASTKD5, FAT3, FBXL19, FBXO34, FEM1A,
FGD4, FGFR1, FIS1, FIZ1, FLRT3, FLT4, FRA10AC1, FRMD4A, FZD6, GALK2, GBA1, GCAT, GDF5, GEM, GIN1, GLB1L, GLI1, GNAL, GNE, GORASP2, GPR180, GRHPR, GSTCD, GTF2H4, GTPBP3,
HAGHL, HAPLN1, HECTD1, HECTD2, HERC3, HES2, HEXA, HIKESHI, HIRA, HLA-A, HLCS, HS3ST3B1, HSCB, HSDL1, HSPB6, HUWE1, HYAL2, ICA1L, IDE, IFNAR1, IFT140, IFT38, IFT56, IL6R, INTS12,
INTS14, IPO13, IPO4, IRAG2, ITGB3BP, ITGB7, KCND1, KCNH3, KCNK1, KDM5A, KDSR, KIAA0232, KLHDC9, KLHL22, KMT2B, KSR2, LAMB2, LCP2, LRP3, LRP5, LRRC40, LSG1, LTA4H, LTBP4, LYPD1,
MAFK, MAK, MAN1C1, MAPK12, MAPK8IP3, MARK2, MBD2, MCF2L, MCM3AP, MCRIP2, MED14, MED23, MED24, METTL26, MFAP4, MICU1, MIPOL1, MIS12, MNAT1, MRPL40, MRPL44, MRPL53, MRPL54, MT-ND6, MTF2,
MTMR9, MTR, MXI1, MYO15B, MYO18A, NDUFAF1, NDUFB7, NDUFS7, NELL2, NFKBIA, NME1, NME2, NOTCH1, NPLOC4, NR3C1, NUDT21, NUF2, NUP107, NUP50, NXF1, NXPH3, OGFOD1, OPA1, OSGIN1, OTULIN,
PAFAH2, PCDH12, PCDHGC3, PCLAF, PDE1B, PDE4A, PDE6D, PDE8A, PDK1, PDLIM2, PELI2, PEX39, PGM2L1, PHB2, PHF21A, PIGM, PIGV, PIH1D1, PINLYP, PKIG, PLAT, PLCXD1, PLEKHG5, PLK3, PLPP1,
POC5, POLR2J3, POLR3B, POP4, PPIP5K2, PRDX3, PRKCH, PROSER3, PSMA3, PSMD12, PTCD1, PYURF, RAB30, RAB34, RAET1G, RASL11A, RBBP5, RC3H2, RCAN1, RECQL5, REEP1, REXO4, RFX1, RFX5, RGS20,
RGS5, RHEB, RHOF, RIC8A, ROPN1L, RPL23A, RPL27, RPL37, RPL6, RPS13, RPS7, RRAS, RTEL1, RTEL1-TNFRSF6B, RTN4, SAMD3, SAMD4B, SAMD9, SAR1B, SDCBP2, SEC16B, SEMA4D, SERAC1, SESTD1, SETD1B,
SF3A3, SHOX2, SHROOM3, SIPA1L3, SLC22A7, SLC23A2, SLC24A1, SLC33A1, SLC35B2, SLC35G2, SLC4A1AP, SLC6A6, SLX9, SMARCD1, SMARCD2, SMG5, SMG7, SMG8, SNRNP27, SPEF2, SPNS1, SRCIN1, SRRM2, SRRT, SRSF11,
SSBP1, STAG2, STAT3, STIM2, STK16, STK32B, STMN3, STRIP1, STRN3, STX16, STX16-NPEPL1, SUOX, SUPT3H, SUPT5H, SUPT7L, SVIL, SYNJ2BP, SYNJ2BP-COX16, SYTL3, TACO1, TAF2, TAP2, TAPT1, TARS2, TBC1D1,
TBC1D19, TBX18, TEFM, TFEB, THSD1, TIMM22, TIMM29, TIPRL, TLCD3B, TLE2, TMEM132A, TMEM168, TMEM200A, TMEM242, TMEM45A, TMEM79, TOP3B, TOR1AIP1, TPST2, TRAF4, TRAF5, TRDMT1, TRIM38, TRIM41, TRIP4,
TRPM6, TTC29, TTI2, TTPAL, TUBGCP2, UBOX5, UFSP2, UNC119, UPF1, UPK3BL1, UQCC1, UTP11, UTP3, VARS2, VMP1, VPS25, VPS33B, VPS51, VTA1, VWA3B, WDR11, WDR24, WDR31, WDR36, WDR59,
WDR62, WDR70, WIPI2, XRCC1, YBEY, YIPF2, ZBTB35, ZDHHC18, ZMYND19, ZNF221, ZNF233, ZNF282, ZNF286A, ZNF286B, ZNF345, ZNF383, ZNF391, ZNF461, ZNF490, ZNF511, ZNF511-PRAP1, ZNF524, ZNF529, ZNF564, ZNF566,
ZNF568, ZNF569, ZNF570, ZNF609, ZNF627, ZNF629, ZNF709, ZNF766, ZNF790, ZNF791, ZNF829, ZNF846
